Organism: Homo sapiens
Source: ChEA3 tissue library, hematopoietic
Content: genes co-expressed with the factor in samples of this tissue

Co-expressed genes (300):
GIMD1, GDF9, FAM218A, RP11-108N13.1, RP11-476B13.2, RPS3AP29, SEC24D, RP11-568G11.4, GANC, VPS13D, SLC10A6, RP11-9M16.3, RP3-477O4.5, AVL9, SMARCAD1, DHX9, NR2F6, HEATR1, EIF3KP1, RP11-298A10.2, DHX15, RP11-526I8.2, AC127391.3, SYCP2, NUP188,
AC006116.20, KIF16B, MTERF2, RP11-399N22.3, LIX1L, PPP2R2A, FP325331.1, RP11-674I16.2, ZSCAN23, NDUFAF7, FAM217B, NPM1, RP11-1217F2.21, DEK, ERO1B, SPICE1, RPS6KC1, CTAGE4, NKAPP1, RP11-60E8.4, ZG16B, FUBP1, TFDP1, MPZ, NF1P10,
PTTG1P1, RP3-509I19.6, RBM8B, RP5-1173I20.1, OR9S24P, DLGAP5, MRPL3, HPRT1, HMGXB4, DLD, HFM1, PIP4K2C, FAM114A2, RP11-443B9.1, EEF1AKMT1, FABP9, LRRC20, FRG1, RP11-489M13.1, METTL13, SERBP1, BRIP1, GLS2, RP11-1280N14.3, EPCAM,
CUL4B, HMMR, RACGAP1, AL365181.1, RP11-443I9.1, PLRG1, METAP2, LA16C-306E5.2, ZNF616, FAM89A, RAD54B, AASDH, RP1-39G22.4, RAP2A, CDYL, ZNF790, PDCD10, CSE1L, ZNF585B, POP4, MKRN5P, AGPAT5, CCNB1, RPL12P44, FASTKD2,
AC005262.4, UCHL5, CANX, ATP5IF1, OBI1, TRIML1, CDK1, SDAD1, CDK2, ZNF239, NPM1P39, EFCAB7, HIVEP2, HSPA8P1, CHMP2B, UBTFL8, HBS1L, OR5AN1, MRPS6, AC073465.1, PUM3, RNF169, NAA50, KIAA1586, PRRT1,
NOP56, YBX2, MTRNR2L1, CDK5R1, RP11-95I19.1, CPSF2, HELZ, PYGO2, SMIM30, ODC1, RAN, TPX2, ZCCHC7, HMGB1P23, CCDC126, FECH, UBXN10, YWHAE, SMIM10, NASP, MRPL35, TXNRD3, RIF1, SLC25A28, RECQL,
ZNF177, PHF13, ANP32A, HIGD1A, PHF14, TLCD4, DDX18, TMEM151A, HCN3, GPAM, IFT43, RP5-864K19.6, CCDC117, ARV1, SLC71A2, USP31, PPID, SMC2, MTRNR2L12, GLRX3, ERI2, ZNF138, PSMA6P1, ABCB10, PSMD14,
SSB, NAPEPLD, PTGES3, FASTKD1, GK, ASF1A, MBLAC2, RP11-79D8.2, AMMECR1, ITGB1P1, CAPSL, TREX1, HNRNPA2B1, MTND4P4, KTN1, HAUS6P3, EIF5B, H4C5, OSBPL9P1, NEIL2, GRIK1, GAR1, DDI2, PSKH1, OR10AD1,
HSPE1, CCNA2, RP11-512M8.5, TANC1, RPE, NEK2, RP11-500M8.7, G3BP1, AC009963.4, ARMC8, XK, AP000275.65, CDKN3, RPSAP69, ICE1, RNF43, U2SURP, PARG, GTF2A1, RP11-142L4.3, TMOD1, NUDT2, MCAT, CLCN3, TOP2A,
UBE2V1, PARP9, TOP1, ZNF334, NUP50, GLRX2, ADD2, NT5DC3, VN1R42P, RP11-423H2.1, HNRNPC, NPM1P24, PSMA6, RFC3, METTL5, ECEL1P2, CTD-2583A14.10, CTB-55P19.1, ARL5A, C5orf67, RP11-302K17.4, CAPZA2, MTND4P32, FAM13C, RFC5,
FAM238B, GSKIP, SLK, NUCKS1, DNAJC6, EIF3A, RP11-603J24.9, TRMT13, CEP162, SNU13, COA3, FBXO8, ZNF23, HNRNPD, SPDL1, FAM149B1, ENSAP2, PAK2, ARL6IP1, ANP32B, GET1, EXO1, CYCSP30, MPHOSPH10, LPCAT3,
AC098828.3, DDX31, MTFR1, RP11-343C2.10, RP5-875H3.2, ASIP, DPYSL2, PSMG1, RPS14P4, INSYN2A, RNF146, WAPL, CSTF3, RUMY4, GLULP6, MBOAT2, AK4P3, GCA, KIF4A, GYPA, WDHD1, XRCC5, PRKAR2B, HMGB2, GPKOW

Transcription factor: ATF1 (activating transcription factor 1)
